Nizon-Isidor Syndrome
Rattus norvegicus, Rat Genome Database disease ontology annotations

Identifier: DOID:9000668
Synonyms: MED12L-RELATED CONDITION; NIZIDS
Parent terms: is a syndrome; is a Developmental Disabilities
Evidence codes: ISO sequence orthology

Genes annotated directly (1):
- Med12l (mediator complex subunit 12L): ISO from OMIM; ISO from ClinVar PMID:25741868
